Organism: Homo sapiens
Source: miEAA, GO Annotations indirect mature

microRNAs (40):
hsa-miR-6765-5p, hsa-miR-642a-5p, hsa-miR-450b-5p, hsa-miR-17-3p, hsa-miR-2467-5p, hsa-miR-527, hsa-miR-4430, hsa-miR-34a-5p, hsa-miR-3188, hsa-miR-3135b, hsa-miR-193b-5p, hsa-miR-7154-3p, hsa-miR-2276-5p, hsa-miR-548aw, hsa-miR-6749-3p, hsa-miR-485-5p, hsa-miR-3975, hsa-miR-6892-3p, hsa-miR-518a-5p, hsa-miR-1304-5p, hsa-miR-3922-5p, hsa-miR-1915-3p, hsa-miR-4469, hsa-miR-766-5p, hsa-miR-1233-3p,
hsa-miR-765, hsa-miR-3652, hsa-miR-6894-5p, hsa-miR-124-3p, hsa-miR-561-5p, hsa-miR-6499-3p, hsa-miR-6764-5p, hsa-miR-676-5p, hsa-miR-6807-5p, hsa-miR-1251-3p, hsa-miR-6515-3p, hsa-miR-1225-3p, hsa-miR-877-3p, hsa-miR-4753-5p, hsa-miR-6884-5p

microRNA set: positive regulation of antigen processing and presentation of peptide antigen via MHC class II (GO:0002588)
